MP:0002447 abnormal erythrocyte morphology
Mus musculus, Enrichr library MGI Mammalian Phenotype 2017

Set type: genes associated with a phenotype

Genes (81):
- Adamts13 (ADAM metallopeptidase with thrombospondin type 1 motif 13)
- Add2 (adducin 2)
- Ahsp (alpha hemoglobin stabilizing protein)
- Ank1 (ankyrin 1, erythroid)
- Asl (argininosuccinate lyase)
- Atp4a (ATPase, H+/K+ exchanging, gastric, alpha polypeptide)
- Bnip3l (BCL2/adenovirus E1B interacting protein 3-like)
- C8ORF4
- Ccne1 (cyclin E1)
- Cdk5rap2 (CDK5 regulatory subunit associated protein 2)
- Cdk6 (cyclin dependent kinase 6)
- Ciapin1 (cytokine induced apoptosis inhibitor 1)
- Dkc1 (dyskeratosis congenita 1, dyskerin)
- Eif2ak1 (eukaryotic translation initiation factor 2 alpha kinase 1)
- Elovl4 (ELOVL fatty acid elongase 4)
- Ep300 (E1A binding protein p300)
- Epb41 (erythrocyte membrane protein band 4.1)
- Epb42 (erythrocyte membrane protein band 4.2)
- Exoc6 (exocyst complex component 6)
- Fbxl5 (F-box and leucine-rich repeat protein 5)
- Fech (ferrochelatase)
- Fermt3 (fermitin family member 3)
- Foxp3 (forkhead box P3)
- G6pdx (glucose-6-phosphate dehydrogenase X-linked)
- Gata3 (GATA binding protein 3)
- Gpi1 (glucose-6-phosphate isomerase 1)
- Gypa (glycophorin A)
- Hamp (hepcidin antimicrobial peptide)
- Hba (hemoglobin alpha chain complex)
- Hba-a1 (hemoglobin alpha, adult chain 1)
- Hba-x (hemoglobin X, alpha-like embryonic chain in Hba complex)
- Hbb (hemoglobin beta chain complex)
- Hk1 (hexokinase 1)
- Ireb2 (iron responsive element binding protein 2)
- Jak2 (Janus kinase 2)
- Kit (Kit proto-oncogene receptor tyrosine kinase)
- Klf1 (Kruppel-like transcription factor 1 (erythroid))
- Ldha (lactate dehydrogenase A)
- Lgmn (legumain)
- Lpin2 (lipin 2)
- Man2a1 (mannosidase 2, alpha 1)
- Mcm2 (minichromosome maintenance complex component 2)
- Mcm3 (minichromosome maintenance complex component 3)
- Mcm4 (minichromosome maintenance complex component 4)
- Mcm6 (minichromosome maintenance complex component 6)
- Mcm7 (minichromosome maintenance complex component 7)
- Myb (Myb proto-oncogene, transcription factor)
- Nmnat3 (nicotinamide nucleotide adenylyltransferase 3)
- Nprl3 (nitrogen permease regulator-like 3)
- Pdgfrb (platelet derived growth factor receptor, beta polypeptide)
- Pfdn1 (prefoldin 1)
- Pklr (pyruvate kinase liver and red blood cell)
- Plvap (plasmalemma vesicle associated protein)
- Ppp1r15a (protein phosphatase 1, regulatory subunit 15A)
- Ppp1r15b (protein phosphatase 1, regulatory subunit 15B)
- Prdx1 (peroxiredoxin 1)
- Prdx2 (peroxiredoxin 2)
- Prkab1 (protein kinase, AMP-activated, beta 1 non-catalytic subunit)
- Prkag1 (protein kinase, AMP-activated, gamma 1 non-catalytic subunit)
- Prkg1 (protein kinase, cGMP-dependent, type I)
- Ptch2 (patched 2)
- Rb1 (RB transcriptional corepressor 1)
- Rbm38 (RNA binding motif protein 38)
- Runx1 (runt related transcription factor 1)
- Scarb1 (scavenger receptor class B, member 1)
- Sin3b (transcriptional regulator, SIN3B (yeast))
- Slc11a2 (solute carrier family 11 (proton-coupled divalent metal ion transporters), member 2)
- Slc20a1 (solute carrier family 20, member 1)
- Slc40a1 (solute carrier family 40 (iron-regulated transporter), member 1)
- Slc4a1 (solute carrier family 4 (anion exchanger), member 1)
- Smap1 (small ArfGAP 1)
- Smarca4 (SWI/SNF related, matrix associated, actin dependent regulator of chromatin, subfamily a, member 4)
- Spta1 (spectrin alpha, erythrocytic 1)
- Sptb (spectrin beta, erythrocytic)
- Add1 (adducin 1)
- Steap3 (STEAP family member 3)
- Tmod1 (tropomodulin 1)
- Tmprss6 (transmembrane serine protease 6)
- Tspan33 (tetraspanin 33)
- Ulk1 (unc-51 like kinase 1)
- Blm (Bloom syndrome, RecQ like helicase)
